Hox cluster I (M17.0)
Homo sapiens, Blood transcription modules (Li and others, 2014)

Genes (16):
CPNE8, HOXA10, HOXA3, HOXA4, HOXA5, HOXA7, HOXB2, HOXB4, HOXB6, HOXB9, ITGA7, LOC404266, MEIS1, NKX2-3, SKIDA1, ZNF503
